ABCB7 (Homo sapiens): relations recorded in MSigDB transcription factor motif sets

ABCB7 has its expression controlled by MECOM; TCF3; TEF.